Gene list: vp16
Species: Homo sapiens
Database: Harmonizome dataset GeneRIF Biological Term Annotations
Set type: biological term
Association: gene-biological term associations from literature-supported statements describing functions of genes
Measurement: association by literature curation

Genes (26):
MED25, ATF6, GTF2H1, CDKN1A, HSP90B1, RUNX1T1, TNFSF10, CREB3, VEGFA, TAF9, IFNB1, CREBZF, PSIP1, DNASE1L3, MED1, NR4A1, CXCL8, SREBF1, RUNX1, RELA, PPP1R13L, CREBBP, HCFC1, IRF3, CDH2,
HSPA5
